Organism: Mus musculus
Source: miEAA, miRPathDB GO Biological process mature

microRNAs (12):
- mmu-miR-135a-5p
- mmu-miR-127-3p
- mmu-miR-125b-2-3p
- mmu-miR-23b-3p
- mmu-miR-133b-3p
- mmu-miR-582-5p
- mmu-miR-135b-5p
- mmu-miR-1960
- mmu-miR-582-3p
- mmu-miR-532-5p
- mmu-miR-33-5p
- mmu-miR-133a-3p

microRNA set: response to growth factor
